corticotropin hormone receptor binding
Rattus norvegicus, Gene Ontology annotations

Binding to a corticotropin hormone receptor.

Identifier: GO:0031780
Synonyms: ACTH receptor binding; adrenocorticotropin hormone receptor binding; adrenocorticotropin receptor binding; corticotropin receptor binding
Parent terms: is a melanocortin receptor binding
Aspect: molecular function
Evidence codes: IBA biological aspect of ancestor; IEA electronic annotation; ISO sequence orthology

Genes annotated directly (2):
- Mrap (melanocortin 2 receptor accessory protein): enables, IBA; ISO
- Mrap2 (melanocortin 2 receptor accessory protein 2): enables, IBA; IEA; ISO
